# trigeminal nerve development (GO:0021559)

Organism: Danio rerio
Source: FishEnrichr library GO Biological Process GeneRIF Predicted zscore
Set type: genes predicted for the term from their co-expression with genes already linked to it

Genes (65):
adgrg6 ascl1a atp6v0ca cav1 cd2ap cdh2 col12a1a col1a1b col2a1b cyp26b1 dla ednraa evx2 fabp7a fgfr2 foxo4 gja1b gna12a gsk3ba hes1 il6st itga8 lrp2a lum mab21l1
mafba mdka mmp14a mmp14b mmp2 mylpfa net1 notch3 nr2f1a nr2f2 ntn1b otpb otx2b pax6a pdgfrb rab11a rpl22 rpl36 rpl5a s1pr1 shox six3b slc1a2b slc4a2a slc5a12
slc6a5 slc6a9 slc7a7 sox5 srgap2 tbx2b tfap2a tgfb3 tmsb4x tox tp63 tspan36 vdac2 vsx1 yap1
